Disease: ascending colon cancer
Species: Rattus norvegicus
Database: Rat Genome Database disease ontology annotations
Identifier: DOID:218
Synonyms: Ca ascending colon; malignant neoplasm of right colon; malignant tumor of ascending colon
Parent terms: is a colon cancer
Evidence codes: ISO sequence orthology

Genes annotated directly (3):
- Apc (APC regulator of WNT signaling pathway): ISO from ClinVar PMID:25741868
- Pole (DNA polymerase epsilon, catalytic subunit): onset, ISO PMID:28404093 | susceptibility, ISO PMID:27612425; ISO PMID:33125191
- Rnf43 (ring finger protein 43): exacerbates, ISO PMID:32236609
